Organism: Homo sapiens
Source: GeneSigDB
Tissue: Lymphoma
Study organism: Human
Platform: Custom cDNA Array
Source paper: PMID 17786710, Table21

Genes (28):
KPNB1, SAFB2, LARS2, VWF, COL1A2, ZFYVE26, PSMD12, HLA-DPA1, CARD10, AOC3, ZNF79, NUP62, SAFB, APOC1, C1S, APOE, EIF4G3, CHERP, PLA2G4C, PPFIA1, FDX1, FYCO1, COX7A1, FEM1B, RPF1,
KHSRP, GOSR1, A2M

Signature: Lymphoma_Uyttebroeck07_52genes
Table II. Chromosomal regions discriminating T-ALL from T-LBL by CESH analysis linked with differentially expressed genes reported in the literature. Genes in bold denote genes specifically expressed by the tumour cells  while the remaining genes are suspected to result from their interaction with the stromal cells. *All chromosomal regions detected by CESH at the 95% CI in at least one third of the investigated cases are shown  with the arrows indicating the relative expression for T-ALL versus T-LBL. **Genes defined by microarray expression profiling as differentially expressed between T-ALL and T-LBL by Raetz et al. [36]. ***Genes with a role in cell adhesion.
